CCDC102A (Homo sapiens): relations recorded in curated interaction databases

CCDC102A interacts with ACOT7 (BioGRID) [PMID 35008187]; ANKRD22 (BioGRID) [PMID 33961781]; ATG16L1 (BioGRID) [PMID 37689310]; BIRC5 (IntAct/BioGRID) [PMID 28514442, 33961781]; BMI1 (IntAct/BioGRID) [PMID 34316702]; BTBD2 (BioGRID) [PMID 33961781]; CALM1 (BioGRID) [PMID 33961781]; CALM2 (BioGRID) [PMID 33961781]; CALM3 (BioGRID) [PMID 33961781]; CALML3 (BioGRID) [PMID 33961781]; CCDC102B (BioGRID) [PMID 26186194, 33961781]; CCDC6 (IntAct/BioGRID) [PMID 28514442, 33961781]; CCDC91 (IntAct/BioGRID) [PMID 28514442, 33961781]; CDR2L (BioGRID) [PMID 33961781]; CEP128 (IntAct/BioGRID) [PMID 26638075]; CEP250 (BioGRID) [PMID 33961781]; CFTR (IntAct) [PMID 36012204]; CLASP1 (BioGRID) [PMID 33961781]; DCPS (BioGRID) [PMID 29478914]; DPP9 (BioGRID) [PMID 33961781]; DSN1 (IntAct/BioGRID) [PMID 26496610]; FAM118B (BioGRID) [PMID 33961781]; FAM167A (IntAct/BioGRID) [PMID 28514442, 33961781]; FEM1A (BioGRID) [PMID 33961781]; GAPDHS (BioGRID) [PMID 33961781].
CCDC102A interacts with GOPC (IntAct/BioGRID) [PMID 28514442, 33961781]; HSPB2 (BioGRID) [PMID 33961781]; ISOC2 (IntAct/BioGRID) [PMID 28514442, 33961781]; KIAA1328 (BioGRID) [PMID 33961781]; KRT222 (BioGRID) [PMID 33961781]; KRT32 (BioGRID) [PMID 33961781]; KRT34 (BioGRID) [PMID 33961781]; KRT37 (BioGRID) [PMID 33961781]; KRT38 (BioGRID) [PMID 33961781]; KRTAP15-1 (BioGRID) [PMID 33961781]; LACTB (IntAct/BioGRID) [PMID 28514442, 33961781]; MAGEA1 (IntAct/BioGRID) [PMID 26186194, 28514442, 33961781]; MYH9 (IntAct/BioGRID) [PMID 26496610]; NAP1L5 (IntAct/BioGRID) [PMID 26186194, 28514442, 33961781]; NOC2L (BioGRID) [PMID 33961781]; ODF2 (IntAct/BioGRID) [PMID 26638075]; PCBD1 (BioGRID) [PMID 33961781]; PDIA6 (BioGRID) [PMID 26186194]; PIP4K2A (IntAct/BioGRID) [PMID 28514442, 33961781]; PML (BioGRID) [PMID 34795231]; PNMA2 (BioGRID) [PMID 33961781]; PTPRK (IntAct/BioGRID) [PMID 26186194, 28514442, 33961781]; RAB3IL1 (IntAct/BioGRID) [PMID 26186194, 28514442, 33961781]; RNF185 (IntAct/BioGRID) [PMID 28514442, 33961781]; S100A2 (BioGRID) [PMID 33961781].
CCDC102A interacts with S100B (BioGRID) [PMID 33961781]; SNX5 (BioGRID) [PMID 33961781]; SRXN1 (BioGRID) [PMID 33961781]; SYCE1 (BioGRID) [PMID 33961781]; SYNC (IntAct/BioGRID) [PMID 28514442, 33961781]; TEKT2 (IntAct/BioGRID) [PMID 26186194, 28514442]; TPM1 (IntAct/BioGRID) [PMID 26186194, 28514442, 33961781]; TPM3 (BioGRID) [PMID 33961781]; TRIM37 (BioGRID) [PMID 32908313]; TXNDC11 (BioGRID) [PMID 26186194, 33961781]; VPS26B (IntAct/BioGRID) [PMID 26496610]; YWHAG (IntAct/BioGRID) [PMID 36931259].